PMC4460709-1755-8794-8-S2-S5-S1.xlsx-S2 Down Tumor Cell Line-Genes Down Regulated In HCC Tumors Comparing To HCC Cell Lines
Homo sapiens, Enrichr library Rummagene signatures

Study: PMC4460709
Set type: gene sets mined from supplementary tables of open-access papers
Resource: https://rummagene.com/

Labelled down (289):
ATP13A5, H4C4, OR7A17, CEACAM6, GLIS1, H4C11, CLDN17, PRB3, ALX1, SPATA16, CA6, IFNA13, RFPL1, LIPF, VRTN, OR7C1, PSG6, AVPR1B, GSX2, SPATA4, CEACAM5, CER1, OR1A1, OR10H3, H4C12,
POM121L12, POM121L2, GKN1, CEACAM1, H4C6, MT4, IL25, GH1, TGM5, DNAJC5G, BMP15, ISL1, H1-3, IFNA8, CYP11B1, TMPRSS11D, PRSS58, KRTAP9-7, KRTAP9-6, SERPINB7, FGF6, KRTAP3-1, CSHL1, KRT71, TAAR5,
OR12D3, NEUROG1, H4C15, IFNA1, IFNA16, DEFB118, IFNA14, PRM1, BARHL1, ODF1, SYCP3, CTRB1, H3C14, KCNA10, OR4D1, LCE3D, H4C13, KRT82, TBXT, TAAR9, H4C16, TMEM95, OR5L2, TMEM190, UTS2R,
GYPA, OR10J1, PMCH, CIB3, KRTAP10-3, CST8, FRMPD4, KRTAP8-1, RBP3, PROKR2, ITPRID1, ATP6V1G3, OR1D4, OR10H4, OR1Q1, SSTR3, PTH2, STAC2, IFNA10, UPK1B, SERPINB12, GYPB, KRTAP10-4, KNCN, PRLH,
KLK1, OR1D2, IFNA21, RFPL4AL1, CTRB2, DEFB124, HRK, CSH2, PSG3, LYZL4, KRTAP10-6, KRTAP4-5, PSG7, GYPE, H2AP, ODF4, KRT4, MYL7, PIP, SFTPC, IL36A, KRTAP10-11, SPAG11A, ZNRF4, TP53TG5,
MAS1, HMX1, ARR3, LCE3A, NMU, PRH1, OR5P2, NXPE4, GPR101, IL21, CEACAM7, CHAT, RFPL4A, KRTAP10-1, PRPH, KRTAP10-8, PMCHL2, KRT74, WFDC12, PRB2, IFNA5, KRTAP4-11, SLC6A5, KRTAP10-5, NUTM1,
KRTAP9-4, CYP24A1, FOXG1, PRR32, ASB10, KRTAP10-2, RFPL3, LALBA, KCNK16, OR5I1, KRTAP9-3, PRB1, CLNK, PRR30, OR7C2, GDPD2, OR51I1, FRMD5, KRTAP10-12, GPRC6A, CLPS, GH2, TAGLN3, KRTAP4-3, MYL10,
LMNTD1, PRB4, RTL3, CRYGD, H3C15, IL17C, GPR52, LCE3B, KLK12, HHLA1, DEFA5, CELA1, H4C9, ATP12A, SIGLEC6, FERD3L, KRTAP10-10, PPP1R17, PLAC1, H3C13, OR10H1, SNCB, COL20A1, PRMT8, TGM6,
KRTAP9-2, NXNL1, OR51B2, CSH1, LHX1, LCE3C, OR1I1, LINGO2, PSG1, OR1D5, RPL10L, CAPNS2, OR10H2, OR2K2, KRTAP10-9, SLC6A18, OPTC, OR5L1, LCE3E, OR10H5, CD33, PRH2, TAS2R38, KRTAP9-9, PGLYRP4,
MYOD1, DCDC2B, CLCA1, MC5R, HOXC11, PRG3, GKN2, PSG9, LYZL6, ACTL7A, OR51I2, H4C8, MNX1, CFAP276, NOBOX, RFPL2, PRDM14, CACNG6, H4C1, OR1A2, CYP11B2, PSG8, WFDC9, MMD2, SLC1A6,
TEX35, IFNA2, UCN3, NKX2-5, NGB, PASD1, LINGO3, PDHA2, IFNA4, ESX1, CAV3, KRT24, KRTAP17-1, H4C3, CABP2, PSG4, H4C5, IFNA6, IFNA7, H4C14, TSHB, CCDC60, SPATS1, WFDC11, RSPH6A,
CARTPT, KRTAP9-8, SLC22A14, OR7A10, FGF5, H4C2, SPAG11B, LY6G6C, GJD2, CCKAR, IFNA17, KRTAP11-1, PMCHL1, SPRR4
